Epithelial Progenitor cell:Corneal Epithelium
Homo sapiens, Enrichr library CellMarker Augmented 2021

Set type: marker genes of a cell type
Resource: http://biocc.hrbmu.edu.cn/CellMarker/

Genes (100):
- FHOD3 (formin homology 2 domain containing 3)
- CDC42EP4 (CDC42 effector protein 4)
- FZD7 (frizzled class receptor 7)
- CNTFR (ciliary neurotrophic factor receptor)
- CHPF (chondroitin polymerizing factor)
- CPE (carboxypeptidase E)
- BOC (BOC cell adhesion associated, oncogene regulated)
- FGFR3 (fibroblast growth factor receptor 3)
- VWA1 (von Willebrand factor A domain containing 1)
- PTH1R (parathyroid hormone 1 receptor)
- SEMA3F (semaphorin 3F)
- AIF1L (allograft inflammatory factor 1 like)
- SPSB4 (splA/ryanodine receptor domain and SOCS box containing 4)
- DRD2 (dopamine receptor D2)
- MOCS1 (molybdenum cofactor synthesis 1)
- TMEM198 (transmembrane protein 198)
- ITGA7 (integrin subunit alpha 7)
- PTN (pleiotrophin)
- ADGRL2 (adhesion G protein-coupled receptor L2)
- TBC1D16 (TBC1 domain family member 16)
- GPR153 (G protein-coupled receptor 153)
- EPHB3 (EPH receptor B3)
- TUBB2B (tubulin beta 2B class IIb)
- SLC4A3 (solute carrier family 4 member 3)
- SORCS2 (sortilin related VPS10 domain containing receptor 2)
- NACAD (NAC alpha domain containing)
- ARHGEF17 (Rho guanine nucleotide exchange factor 17)
- TEAD2 (TEA domain transcription factor 2)
- NTN1 (netrin 1)
- LRP4 (LDL receptor related protein 4)
- FRZB (frizzled related protein)
- LINGO1 (leucine rich repeat and Ig domain containing 1)
- GPRC5B (G protein-coupled receptor class C group 5 member B)
- NLGN2 (neuroligin 2)
- OBSL1 (obscurin like cytoskeletal adaptor 1)
- IGSF3 (immunoglobulin superfamily member 3)
- PCDHB15 (protocadherin beta 15)
- CRMP1 (collapsin response mediator protein 1)
- TSPAN9 (tetraspanin 9)
- NOTCH3 (notch receptor 3)
- MDFI (MyoD family inhibitor)
- PRIMA1 (proline rich membrane anchor 1)
- MFAP2 (microfibril associated protein 2)
- SEMA5B (semaphorin 5B)
- CELSR2 (cadherin EGF LAG seven-pass G-type receptor 2)
- UNC5B (unc-5 netrin receptor B)
- NGFR (nerve growth factor receptor)
- MAPK8IP1 (mitogen-activated protein kinase 8 interacting protein 1)
- MMP15 (matrix metallopeptidase 15)
- CORO2B (coronin 2B)
- DPYSL3 (dihydropyrimidinase like 3)
- RTKN (rhotekin)
- FNDC4 (fibronectin type III domain containing 4)
- TSPAN11 (tetraspanin 11)
- PCDH1 (protocadherin 1)
- ANTXR1 (ANTXR cell adhesion molecule 1)
- SHROOM2 (shroom family member 2)
- SFRP1 (secreted frizzled related protein 1)
- EFS (embryonal Fyn-associated substrate)
- HSPA12A (heat shock protein family A (Hsp70) member 12A)
- RAMP2 (receptor activity modifying protein 2)
- DAB2IP (DAB2 interacting protein)
- EBF4 (EBF transcription factor 4)
- MARK1 (microtubule affinity regulating kinase 1)
- NES (nestin)
- ZNF423 (zinc finger protein 423)
- SYT7 (synaptotagmin 7)
- ARHGEF25 (Rho guanine nucleotide exchange factor 25)
- SLC22A17 (solute carrier family 22 member 17)
- ASAP3 (ArfGAP with SH3 domain, ankyrin repeat and PH domain 3)
- PLXNB1 (plexin B1)
- CHST1 (carbohydrate sulfotransferase 1)
- C2CD4C (C2 calcium dependent domain containing 4C)
- CASKIN2 (CASK interacting protein 2)
- ID4 (inhibitor of DNA binding 4)
- PTPRU (protein tyrosine phosphatase receptor type U)
- DDR1 (discoidin domain receptor tyrosine kinase 1)
- SMO (smoothened, frizzled class receptor)
- COL6A1 (collagen type VI alpha 1 chain)
- VANGL2 (VANGL planar cell polarity protein 2)
- MEIS3 (Meis homeobox 3)
- GAS1 (growth arrest specific 1)
- PCBP4 (poly(rC) binding protein 4)
- SHC2 (SHC adaptor protein 2)
- CNN3 (calponin 3)
- TEAD3 (TEA domain transcription factor 3)
- HEYL (hes related family bHLH transcription factor with YRPW motif like)
- TRIL (TLR4 interactor with leucine rich repeats)
- AMOTL2 (angiomotin like 2)
- GPC1 (glypican 1)
- ADAMTS7 (ADAM metallopeptidase with thrombospondin type 1 motif 7)
- EFNB3 (ephrin B3)
- PCDHGC3 (protocadherin gamma subfamily C, 3)
- L1CAM (L1 cell adhesion molecule)
- CCDC3 (coiled-coil domain containing 3)
- CADM4 (cell adhesion molecule 4)
- ETNK2 (ethanolamine kinase 2)
- SRRM3 (serine/arginine repetitive matrix 3)
- DUSP15 (dual specificity phosphatase 15)
- IGFBP5 (insulin like growth factor binding protein 5)
